# Valine, leucine and isoleucine degradation

Organism: Caenorhabditis elegans
Source: WormEnrichr library KEGG 2019
Set type: genes taking part in a curated pathway

Genes (50):
- acaa-2 (3-ketoacyl-CoA thiolase, mitochondrial)
- acdh-1 (Short/branched chain specific acyl-CoA dehydrogenase, mitochondrial)
- acdh-10 (putative medium-chain specific acyl-CoA dehydrogenase 10, mitochondrial)
- acdh-3 (Short/branched chain specific acyl-CoA dehydrogenase, mitochondrial)
- acdh-4 (Short/branched chain specific acyl-CoA dehydrogenase, mitochondrial)
- acdh-7 (Medium-chain specific acyl-CoA dehydrogenase, mitochondrial)
- acdh-8 (medium-chain acyl-CoA dehydrogenase)
- acdh-9 (Isobutyryl-CoA dehydrogenase, mitochondrial)
- alh-1 (Aldehyde dehydrogenase domain-containing protein;aldehyde dehydrogenase (NAD(+)))
- alh-11 (Aldehyde dehydrogenase domain-containing protein)
- alh-12 (Aldehyde dehydrogenase domain-containing protein)
- alh-2 (Aldehyde dehydrogenase domain-containing protein)
- alh-4 (Aldehyde dehydrogenase)
- alh-5 (Aldehyde dehydrogenase)
- alh-8 (putative methylmalonate-semialdehyde/malonate-semialdehyde dehydrogenase)
- alh-9 (Putative aldehyde dehydrogenase family 7 member A1 homolog)
- ard-1 (3-hydroxyacyl-CoA dehydrogenase;3-hydroxyacyl-CoA dehydrogenase type-2)
- B0250.5 (putative 3-hydroxyisobutyrate dehydrogenase, mitochondrial)
- bcat-1 (Branched-chain-amino-acid aminotransferase, cytosolic)
- bckd-1A (2-oxoisovalerate dehydrogenase subunit alpha;2-oxoisovalerate dehydrogenase subunit alpha, mitochondrial)
- bckd-1B (2-oxoisovalerate dehydrogenase subunit beta, mitochondrial)
- C05C10.3 (putative succinyl-CoA:3-ketoacid coenzyme A transferase, mitochondrial)
- dbt-1 (Lipoamide acyltransferase component of branched-chain alpha-keto acid dehydrogenase complex, mitochondrial)
- dld-1 (Dihydrolipoyl dehydrogenase, mitochondrial)
- ech-1.1 (Trifunctional enzyme subunit alpha, mitochondrial)
- ech-1.2 (Trifunctional enzyme subunit alpha, mitochondrial)
- ech-5 (Enoyl-CoA hydratase, mitochondrial)
- ech-6 (putative enoyl-CoA hydratase, mitochondrial)
- ech-7 (putative enoyl-CoA hydratase, mitochondrial)
- ech-8 (Enoyl-CoA Hydratase)
- ech-9 (Enoyl-CoA Hydratase)
- F54C8.1 (putative 3-hydroxyacyl-CoA dehydrogenase F54C8.1)
- gad-3 (putative aldehyde oxidase gad-3)
- gta-1 (putative 4-aminobutyrate aminotransferase, mitochondrial)
- hacd-1 (3-hydroxyacyl-CoA dehydrogenase)
- hach-1 (3-hydroxyisobutyryl-CoA hydrolase, mitochondrial)
- hadb-1 (putative 3-ketoacyl-CoA thiolase)
- hmgs-1 (Hydroxymethylglutaryl-CoA synthase)
- ivd-1 (Isovaleryl-CoA dehydrogenase, mitochondrial)
- kat-1 (Acetyl-CoA acetyltransferase homolog, mitochondrial)
- mccc-1 (Methylcrotonoyl-CoA carboxylase subunit alpha, mitochondrial)
- mce-1 (Methylmalonyl-CoA epimerase, mitochondrial)
- mmcm-1 (putative methylmalonyl-CoA mutase, mitochondrial)
- pcca-1 (Propionyl-CoA carboxylase alpha chain, mitochondrial)
- pccb-1 (Propionyl-CoA carboxylase beta chain, mitochondrial)
- sur-5 (Acetoacetyl-CoA synthetase)
- T02G5.7 (Acetyl-CoA C-acetyltransferase)
- T09B4.8 (Alanine--glyoxylate aminotransferase 2, mitochondrial)
- Y44A6D.5 (Branched-chain-amino-acid aminotransferase)
- Y71G12B.10 (hydroxymethylglutaryl-CoA lyase)
